Compound: AZILSARTAN MEDOXOMIL
Species: Homo sapiens
Database: DSigDB
Evidence: text mining of abstracts

Genes named with it (1):
- AGT (angiotensinogen): PMID 22457601, 22877322, 21558880, 21816148, 21986624, 24070321
